# S33084

Organism: Homo sapiens
Source: DGIdb

Targets (6):
- DRD3 (dopamine receptor D3): inhibitor; GuideToPharmacology
- HTR1B (5-hydroxytryptamine receptor 1B): inhibitor; GuideToPharmacology
- HTR1D (5-hydroxytryptamine receptor 1D): inhibitor; GuideToPharmacology
- HTR2A (5-hydroxytryptamine receptor 2A): inhibitor; GuideToPharmacology
- HTR2B (5-hydroxytryptamine receptor 2B): inhibitor; GuideToPharmacology
- HTR2C (5-hydroxytryptamine receptor 2C): inhibitor; GuideToPharmacology
